ALPL
Homo sapiens, Harmonizome dataset Pathway Commons Protein-Protein Interactions

alkaline phosphatase, liver/bone/kidney. There are at least four distinct but related alkaline phosphatases: intestinal, placental, placental-like, and liver/bone/kidney (tissue non-specific). The first three are located together on chromosome 2, while the tissue non-specific form is located on chromosome 1. The product of this gene is a membrane bound glycosylated enzyme that is not expressed in any particular tissue and is, therefore, referred to as the tissue-nonspecific form of the enzyme. The exact physiological function of the alkaline phosphatases is not known. A proposed function of this form of the enzyme is matrix mineralization; however, mice that lack a functional form of this enzyme show normal skeletal development. This enzyme has been linked directly to hypophosphatasia, a disorder that is characterized by hypercalcemia and includes skeletal defects. The character of this disorder can vary, however, depending on the specific mutation since this determines age of onset and severity of symptoms. Alternatively spliced transcript variants have been described. [provided by RefSeq, Apr 2010] (NCBI Entrez Gene Database, 249)

Link: http://www.ncbi.nlm.nih.gov/gene/249
Set type: interacting protein
Association: protein-protein associations from low-throughput or high-throughput protein-protein interaction data
Measurement: association by data aggregation

Genes (8):
EEF1A1 EIF4A2 FBXO6 MAP3K14 NFKBIA RELA TRAF2 TRAF3
